Organism: Homo sapiens
Source: ChEA3 tissue library, retina
Content: genes co-expressed with the factor in samples of this tissue

Co-expressed genes (300):
PRDM7, EFCAB12, TPRXL, CA5A, AC008072.1, MTND5P35, DIPK2B, HTN3, ADGRF2P, SKINT1L, ANXA13, SPN, RP11-749H20.3, RP11-167N24.3, TMCO5B, ZNF200, TNIP3, BORCS8, TMEM45A, EPPIN, MTND6P14, MUC17, MTND5P9, PATE2, TBC1D8B,
ADGRF1, SLC27A5, CNR2, ARHGAP15, LINC00680, KIR2DL3, HTN1, AL138479.3, ABCA9, MTND5P27, TRPM8, PLA2G2D, USHBP1, CSN2, OR7E94P, SSX2, CYP4F8, KIR3DX1, TESPA1, CYP4F11, TTC34, AL356289.1, MOBP, SLC19A4P, TLR10,
RP11-9J18.1, LPAL2, RBMY2FP, CYP4A11, TCAF2, IQCF3, SULT2A1, KCNV1, ASTN2, MTCO1P11, SEL1L2, RP11-47I22.4, RCSD1, CHP2, OR4A14P, RDH16, RP11-128B16.5, TNFRSF9, SPATA2P1, SLC18A1, SULT1C5P, ABO, LALBA, FCRL3, CFAP107,
MTND5P3, WHAMMP3, IYD, ZNF19, SFTPB, CHIAP2, NANOG, HTRA4, FMO5, AP002962.1, WHAMMP2, BLOC1S6, ZNF556, PATE4, MTND5P13, MZB1, RP11-814E24.1, PGBD4, C8orf34, HYKK, MIPOL1, LILRB4, SLFN12L, GYG2P1, CRYBB2P1,
MTND1P15, CTC-281F24.3, DPPA4, BMS1P17, MOSPD2, SPINK9, TPM3P9, RP11-455G16.1, TRPM6, FCGR2B, MTND2P12, NOS1, RP11-526A4.1, KIAA2012, PACRGL, KLHL6, MTND5P24, GABRP, HRG, MTCYBP16, ANKRD26P1, CTD-2311M21.2, IDO2, CD84, SPATA6L,
AKR1B15, ADAMTS4, CDH26, CCDC30, RP11-307A17.2, APELA, PRND, HOXB13, SPTA1, INO80C, GADL1, LRRC74B, TTC6, MAB21L3, ATAD3C, AC007875.2, RP11-402K9.1, CYP46A1, ACSM2A, FCRL2, AC004980.9, OPRM1, FRK, MORN3, MTND1P20,
LMNTD1, RP11-846F4.6, EFCAB5, RPS4XP5, BLK, MTND4P8, CYP2B7P, TG, CYP2B6, CYP2C9, SULT1B1, SRARP, NOX5, SLC25A45, PDE1B, COL28A1, MIA2, RP11-386I23.1, MAS1, EFCAB3, FCRL5, MTCO3P39, FAM181B, NPB, OLA1P3,
OR2T27, RP5-1063M23.3, OFCC1, ATP9B, NECTIN4-AS1, RPL7L1P10, MTND5P32, GFI1B, TAC4, CASP10, FAM241A, RP11-536C10.3, POTEC, SLC2A5, AC079248.1, AC073065.3, ZKSCAN3, MTCO1P51, FBXO24, KMO, ADRB3, NXNL2, TCEANC2, DNAH8, PPIAL4G,
OLR1, ATXN3, KCNJ5, VWA7, HNRNPCP9, EGR3, HHLA1, TRGV8, SLC35E3, DNAH3, WFDC12, MAB21L4, MCOLN2, CCDC169, FBXO15, GLIPR1L2, AR, IGSF6, SACK1F, KLRD1, FCAR, CLEC9A, CYB5R5, CD3G, ALOX12P2,
MTCO2P31, PCDHA4, KPNA5, KCNE4, RHOH, ATP10B, ELOC, CEACAM22P, RP11-638I8.1, OR4D9, SPP2, OR9I3P, SPATA31D5P, TMCO5A, CCDC125, PCSK5, NAALADL2, MTCO3P13, PLA2G7, RP5-1000K24.2, MTND4P22, GRAMD4P3, VWA3B, OR2A9P, LDHAL6CP,
MROH7, UMOD, FIRRM, BMS1P8, EPS15P1, CFAP251, RP11-286N22.8, TMEM182, ZNF480, RP13-726E6.2, C4orf36, RP11-249L12.1, C4BPB, ALG14, MORC4, ASB4, LHFPL5, AC008565.1, SSX3, ANKRD20A19P, RP11-153I24.5, TCF23, MTCO3P17, C5AR2, TPTE2P2,
AC079753.4, ACADSB, SLC11A1, NME7, NEDD4, TAT, APOL4, UTS2B, RAD51D, XAF1, ATP5PDP1, KCNMB1, SIGLEC8, CTB-159G17.3, CHST12, BTNL9, IGHV3-16, DEFB116, ANKLE1, FOXL2NB, SERTAD4BP, NPAP1, CPN2, KATNAL2, MTCYBP7

Transcription factor: ZNF774 (zinc finger protein 774)
